stool
Homo sapiens, Harmonizome dataset GeneRIF Biological Term Annotations

Set type: biological term
Association: gene-biological term associations from literature-supported statements describing functions of genes
Measurement: association by literature curation

Genes (18):
BMP3, BRAF, CDKN2A, DEFA1, DEFA3, EN1, KRAS, MGMT, MLH1, NDRG4, REG1B, RETNLB, SFRP2, SPART, TFPI2, TPH1, TPH2, VIM
